Organism: Homo sapiens
Source: miEAA, miRPathDB Reactome mature

microRNAs (9):
- hsa-miR-615-3p
- hsa-miR-488-3p
- hsa-miR-92a-3p
- hsa-miR-651-3p
- hsa-miR-186-5p
- hsa-miR-653-5p
- hsa-miR-331-3p
- hsa-miR-100-5p
- hsa-miR-324-5p

microRNA set: FBXL7 down-regulates AURKA during mitotic entry and in early mitosis
